# HES5 (hes family bHLH transcription factor 5)

Organism: Homo sapiens
Source: ChEA3 tissue library, urinary
Content: genes co-expressed with the factor in samples of this tissue

Co-expressed genes (300):
C19orf48P, RPL23A, RFESD, SUMO2P17, CTD-2554C21.1, U91328.2, REXO1L12P, RFPL4AP1, AL022578.1, AD000671.6, PMS2P7, FGF6, IGLVIV-65, RP11-475E11.9, Z95114.7, NMNAT1P5, OR52J2P, RP11-109L13.5, CH17-39B16.2, ZSWIM2, DIRC1, AC004066.2, RPS3AP41, RPL12P39, RP11-493E3.2,
RP4-808O4.2, SPATS1, AC104389.2, ZNF324B, GXYLT1P2, RP11-49P4.7, RP11-342F17.2, SAXO1, WRAP53, CTD-2192J16.24, ABCB5, RP11-540D14.8, RP11-257K9.8, CUL1P1, PMS2P2, CYLC1, BPIFA3, RP11-24M17.5, RP11-1099M24.8, TMC5, RP11-262M14.2, RP11-76E16.2, RP3-468K18.7, RP11-66N5.2, TTC33,
LA16C-306E5.1, CENPCP1, FAM221B, RP11-119H12.5, ZBED8, HSPE1P5, RP4-575N6.2, USP12PX, RP11-481H12.1, RP11-529A4.12, TRAV13-2, RP3-407E4.3, SETP5, GOLGA6B, PAGE4, AP000857.2, PPP1R26P4, AC005559.3, RBM14-RBM4, HES7, RBMX, AC009517.2, RAC1P1, MTND2P16, H2BC6,
RP5-890O15.3, RP11-178C3.8, H3C6, MAGED4, MARK2P6, RP11-701H24.9, CTD-2560C21.1, UST, OPALIN, C2CD4B, AL358852.1, DBP, GNL3, SLU7, ETV2, NOP58, LNP1, RANBP1, RP11-584P21.4, RP11-435I10.5, SNHG32, C19orf67, HOXD12, CLDND2, AC078899.3,
CDC5L, RPL21, RP11-236P24.1, MRPL55, CBLN1, ANKRD34A, MTND4LP30, KNCN, SEPTIN7P9, Z83313.1, DKC1, CYP11B2, LIN37, TRO, MADCAM1, PLS3, TPMTP1, TCF3P1, AKAP3, RP11-210K20.6, CTD-2006C1.13, RP11-201K10.3, CTD-2553L13.7, RADX, AC104389.1,
FAM86GP, PROCA1, EIF1AX, H2BC7, HSPB3, H2BC15, INHBC, TBC1D23, UBAP2, PABPC1P12, COQ10BP2, RBBP7, HAND1, RP11-490H24.5, AQP10, RP11-345J4.3, RPL21P120, ZNF628, FSCB, CCAR1, H4C15, MZT1, H4C9, ZNF75A, MAB21L1,
RP11-229P13.27, CETN3, CTC1, CBX3P9, CYB5D2, EEF1A1P33, FDXACB1, PITX2, SDR42E2, MRPS28, NDUFS7, IFT57, C12orf57, CDNF, RAD51AP1, SLC22A10, RPE65, KLF4P1, CSRP3, TLE4, ZNF565, ATRIP, SHF, AMOT, BRD2,
CCNK, CTD-2515H24.1, TCEAL8, RTL1, PDGFRL, MORF4L2, DEFA3, RP11-1084J3.1, RNF138, HPGDS, RPRD1A, RACK1, C17orf78, ZBED8L, MOV10, RP11-618N24.1, RP11-628J14.1, MID1, CSKMT, CH17-270A2.2, AC004386.4, CASP5, MORN5, SNHG33, FAM90A17,
H2AC8, TBX5, BOLA1, HOXA10-HOXA9, AC018892.9, POU4F1, TMEM253, RP11-255B23.1, TARS2, RP11-54F2.1, TMPRSS5, PHB2, CRYZP2, C18ORF21, BRME1, SKIC3, SRP68, HLTF, RP11-196G11.1, BLTP3A, KRTAP19-5, HOXB1, DHFR, HYAL3, HTATSF1P1,
MAPK9, FUT7, MPP2, DLG3, TMEM107, CDC25A, ZNF184, AC004980.7, RPF2P1, TTC23, CA5BP1, MAFA, CFAP77, SLIT2, B9D1, CTD-2021A8.2, CDKN2C, GLO1, RHOQP2, NUP62CL, CTD-2105E13.6, H3C10, MCM2, LRRC40, CFC1,
AOC4P, RP11-380I10.2, FASTKD4, MYBPH, NPIPB7, H2BC12L, GBX1, AMYP1, RP11-302B13.1, RFC5, SCAND3, SLC16A14, POLR2B, FAM163B, MAD2L1, AC010522.1, RP13-228J13.5, PCDH19, WIF1, RP11-259P6.3, HSPA1A, LHX8, MOSPD1, RPL31P58, NUP205,
ING1, AC000089.3, TMSB15B, SCML2, FSD2, IL17D, RPS2, RP11-383F6.1, MXRA5Y, RCC1, CDC7, H2BP2, XRCC6P1, RP11-446H18.1, MEX3B, C19orf44, CENPU, PABPC4L, SYT3, GPR62, SPINK2, RRM1, SNRPA1, DEAF1, H3C11
